ADAMTS9 (Homo sapiens): relations recorded in curated interaction databases

ADAMTS9 interacts with DYRK1A (IntAct) [PMID 35914814]; LIMS1 (IntAct/BioGRID) [PMID 23414517]; NOTCH2 (BioGRID) [PMID 33961781]; RNF123 (BioGRID) [PMID 29676528].